Organism: Homo sapiens
Source: Harmonizome dataset Allen Brain Atlas Prenatal Human Brain Tissue Gene Expression Profiles
Set type: tissue
Association: gene-tissue associations by differential expression of gene across tissues
Measurement: gene expression by microarray

High expression (583):
ALDH2, BRD2, ATP2A3, KCTD1, FOSL2, BHMT, WASHC5, NR4A2, PATL2, ASNS, CAMK2N1, TMEM163, GTPBP1, LOC389332, PP12613, PPFIBP1, STK32B, GALNT2, OR51T1, TAL2, RPS6KA2, SUOX, GPR160, WDR1, DYRK2,
WNT11, FOXRED2, NPPA, LMOD3, MACROD1, CUX1, TENM3, BST1, HTR2C, TYRP1, SMIM43, KRTAP22-1, CES5A, HOMER1, GRIK2, ADCY2, TMEM71, GNB4, CDRT15P3, HID1, SLC5A4, ANO4, ISM1, GSDME, CEP63,
CDH12, LRFN2, MDGA1, METRNL, RGS12, ZNF804A, SPRY2, HHIPL1, USP9X, SYN3, CNDP2, NTNG2, IGF2R, TRHDE, TRAF5, KALRN, TIPE1, SQLE, PCLO, PPFIBP2, RUNX1T1, CFL1P1, LHFPL2, STX1A, EPHA4,
FNDC1, ZNF319, RCAN2, MICAL3, ELOVL2, LAIR2, REP15, GUCY2C, BDNF, FARP1, HTR2A, ASIC2, MAPK3, GPR21, GPD2, OR6N2, VIT, LMO4, STKLD1, HTR1A, RASGEF1C, SMARCA2, KANK4, KCNQ5, COL23A1,
GSK3A, SH3GL3, CLTCL1, LBH, SOSTDC1, NECAB3, TSC2, CAPNS1, MAP3K4, IKBKE, RHCG, TG, THEMIS, PRXL2A, B3GLCT, KRTAP11-1, VPS35, CBS, TULP4, TFAP2D, HTR7, LPAL2, HRH3, CALHM3, LOC440434,
TBCD, STRADB, USP13, BCAR1, GDI1, NOMO2, DRD5, ST6GALNAC5, ACTA1, CHST2, CACNG3, ANAPC13, CRIP2, CFLAR, DHRS1, CKMT2, STXBP5, ADAMTSL3, SASH1, LRCH3, CTXN3, UBQLN4, SNTG2, LOC613038, TLL1,
TRIB1, THEMIS2, ST8SIA2, SNAP25, STX4, TMEM169, FNDC11, LOC100294391, AMOTL2, LARGE1, RTL8C, ZNF574, SLC2A3, TUBB7P, ATXN2, UBALD1, SPTAN1, GPR161, TMEM198B, PEX14, L3MBTL4, PPP3CC, CPNE2, SLC17A8, CDH11,
ARHGEF3, GBE1, AGAP3, FLCN, TRIM67, GOLGA2, B2M, CCDC3, TRPC5, GRB2, LINGO1, TUBB4A, HLF, TCAP, PIP5K1C, OR8K1, OR6C75, KCNH1, MYLIP, ISYNA1, KCTD11, MCHR2-AS1, JAKMIP2, PPP1R18, AVL9,
TSHR, ATP6V0E2, CACNA1E, RXFP1, SGTA, CHMP6, SFXN3, MAPK8IP2, ARPC5, CAPNS2, FAM50A, PTPRK, TADA3, SMARCA4, GNAZ, CACNA1C, FMN1, CRMP1, GOLGA2P11, EXTL3, HTR7P1, CCBE1, LMO3, GPRIN1, FAM171A2,
OPN1SW, SAMD5, LNX1, KCNS1, CIZ1, CKAP5, TEX2, PAFAH1B3, SPINK1, MPP3, STK32C, TUBA1A, RRAGC, GRIP1, SEC14L1, LRRFIP2, CDH10, GNG2, MED16, DERA, ST7-OT3, WIPI1, FANCE, L1TD1, SUFU,
PAF1, SLC19A3, AARS1, PHC3, SV2B, NPNT, GRIA3, TCP11L1, NCOA1, COL12A1, BRD3, ZNF629, NR1D2, RAC1, NPBWR1, TMEM185A, PPP2R5D, RAPGEF2, NGEF, TIGD3, KIF21B, C11orf68, ZDHHC2, ENDOG, CXADRP3,
NMNAT2, AKR1C4, LRFN4, RBFOX3, NT5M, ENOX1, DLGAP1, FMNL3, AP2A2, NOL4, KCNIP2, ADAM22, CSNK1E, DNAJC5, COPS7A, INCA1, SMPD3, DENND1A, TSC1, TUBBP6, LTBP2, DDX42, OR12D3, P2RX1, UNC45B,
PSMG3-AS1, KDM4D, TRPM4, NLGN2, NMT2, CRIM1, TTLL2, KCNA1, NRSN2, AHSA1, PLSCR3, IFRD1, DHRS12, TEPSIN, L3MBTL3, NR1I2, PJA1, SULF1, MAP7D1, FAM217B, TBC1D10A, MAPT, MMEL1, POU6F2, BRPF3,
TTLL9, ILF3-DT, SEL1L2, GRK3, IGHMBP2, RNF215, NCOA6, ZNF385D, CCDC28B, PPP2R1A, SLIT1, CHRM1, DVL3, COG1, MYO16, TBC1D14, FNIP2, SEPTIN3, NOMO1, KDM4B, GOLGA2P5, SHANK2, KDM7A-DT, MPI, ZGPAT,
MIIP, ADAMTS2, MTCL3, BCAS3, BCORL1, CMIP, RYR3, PIGQ, NDUFV1, PTPRT, TECPR2, OR5M8, RAP1GAP, ZNF318, LOC100288911, CHD5, SAMHD1, SLC75A1, UBA1, TTBK1, EIF4ENIF1, FAM110C, CADPS, BRINP1, ACTBL2,
SLPI, PIP4K2A, MATCAP1, PSMD3, TRIR, CDC42EP4, JMJD1C-AS1, ZNF706, EHF, DCTN1, EXD3, CMYA5, MCC, KDM5C, DPYSL2, ATP9A, CFL1, PCDH9, LOC388242, ATP6AP1, TUBA3D, TMEM65, KRT8P45, CAPN1, TMEM145,
CACHD1, TXNDC2, SGPP1, CACNG2, ATP2A2, COPG1, MUM1, C6orf141, PTOV1, TMEM8B, EPHA5, TUBA1C, CHRM3, YPEL3, FOXJ2, TOP6BL, TSPO, REG1CP, CTTNBP2NL, TUBGCP2, PRDM8, NKAIN2, LY9, CXADR, PAK4,
DGKH, NFKBIE, INSYN2A, NEURL3, AKR1C1, LINC01098, WAC-AS1, PRM3, IER2, SAP30BP, RUSC2, ZNF653, EVI5L, ADRM1, EIF3C, PCDHA5, UBE2D2, LOC100287704, TESK1, BLOC1S3, GPR85, CBLN2, OSBPL2, GABRB2, CSRP1,
TUBB, AIMP2, TXNRD2, PHYH, USP26, SPNS1, VPS28, LAYN, KCNV1, TSPAN13, STRIP1, ARFGEF1, KIF16B, EHMT1, MRM1, PNLIP, KPNA6, ABCF1, DSE, PRPF40B, NEIL2, PCDHA1, GNB2, CRAT, AKNAD1,
STAC, ZC3H12B, ZC3H12D, AFF3, CITED1, NAGLU, OR5T2, POR, PPM1J, ACLY, ASTN2, C1GALT1, ACTB, FLOT1, BMP6, NEO1, WWP2, ADD1, ALX4, SYNJ1, CD101, OXSR1, KLHDC3, POU6F1, ZNRF1,
DYNC1H1, TRPC4AP, ABCA3, SLC2A9, AKR1C3, DNAJC6, AK9, TCN1, PI4K2A, PDZRN3, DGKA, EIF3J-DT, CUL9, PLXNA4, BRD4, TRIM8, SNTN, UBAP2, YY1P2, MON1A, RAB3C, MADD, SOBP, NSG1, RNF214,
PIK3CD, CST6, EEFSEC, KYNU, RNF5P1, HSD17B7, TICAM1, ADAMTS9, EIF2AK1, GPT2, PCOLCE2, GLIS3-AS1, IGSF8, MEAK7, NETO2, MLF2, FN3KRP, GRIA4, ANKRD13B, ACER2, NUCB1, STXBP6, UBE2R2, LINC02873, YPEL2,
SLC30A4, FAIM2, CMAS, CUTA, BASP1, UBASH3B, NAPRT, OR4D10, BPIFA1, USP20, L3MBTL2, RCAN1, RBM33, FABP3, FZD4, MARCHF3, AMBRA1, UST, DCAF6, ARCN1, KCNJ11, EVC, TUBB3, PLEKHG1, MED24,
VDAC1P1, CLDN5, ARHGAP32, PLEKHA7, MYO9A, CPT1C, PACS1, GFPT2

Low expression (300):
TMTC4, CFAP298, PATJ, PAICS, RPA3, PNPT1, MRPL32, FAM162A, SS18, MRPL40, SNTG1, SNHG10, LINC00977, GOLGA8O, CREM, GCA, HSD17B1, POC1B, LRPPRC, FANCL, P2RX4, AVIL, C3AR1, HPGD, METAP2,
RTKN2, MRPS17, ANAPC16, KDM4C, SPICE1, FKTN, CEP43, CCDC121, CFAP58, DRC10, DDIAS, C3orf70, MND1, BLTP3B, ELP6, CEBPZ, ATP8B4, MRPL13, RMND1, RLN2, HLA-DRA, SLC8B1, ACBD6, YME1L1, TSR1,
SCLT1, IRF2BP2, RAD51AP1, GADD45G, PARPBP, UBE2N, ECM2, LOC283683, KIZ, ZRANB2, OSTCP1, DNAJC24, GALNT4, SAYSD1, RBM8A, DMRTC2, MRPL50, KLHL5, IRAK4, HMGN5, ODR4, TIGD6, RPL22L1, RMDN2, KRR1,
MRPL42, RADX, ZNF518A, DSEL, SELENOF, COA1, SLC30A6, WDR36, LOC441228, SVIP, ATP6V1G1, TRMO, SLC60A2, NET1, RAB8B, APOBEC3G, PPIL4, C14orf132, TMEM154, PRKCA, PVR, TATDN3, ICE2, ARHGAP29, CTNNB1,
QTRT2, PWWP3B, MRPL48, ALG5, SMC5, MTREX, BTBD7, GSTO2, HSPE1P7, TBC1D31, LINC02381, PIBF1, MTM1, TRIM65, LAMP2, HERC2P4, POLR2M, NAPEPLD, DYNLT1, PAIP2, CEP85, CYP1B1, ZNF561, ZNF488, TMTC3,
CARD8, KRT18P65, FANCM, PIK3R3, ALG14, TMEM184C, FAM199X, PDCD4, PSMD12, BBS4, ZNF222, SLC34A2, CLGN, ZNF273, CARINH, MTUS1, UHMK1, RRP15, SPTY2D1, SIPA1L2, DNASE1, ANKRD26, C6orf120, CPNE8, SAMD9,
MET, FABP5P3, SPART, C12orf60, DDX59, PTCD3, TMEM254, TBC1D32, AGPAT5, AIMP1, SLC12A8, SLC22A5, CLTRN, NCOR2, SORD, ZNF614, NDC1, CENPK, PCGF5, SAMD13, MCTP2, DNAJC19, TRDMT1, ZNF710, MRPS18C,
FNDC3A, MRPS33, ERLIN2, INTS6L, SIDT2, EEA1, FGF14-AS2, BLOC1S5, ACOT13, MYO1F, PNRC2, IMMP1L, PDE5A, MAD2L1, LRRC43, SLC44A3, FILIP1, TIMM8A, EXPH5, ATOSA, TMEM67, RPAP3, WDR12, TIAM1, ATP5MJ,
ACADSB, EMC6, MIR99AHG, SERTAD3, DYNLRB2, SEMA6A, URI1, HHATL, JKAMP, LOC646626, RMDN1, TMEM26, MCEE, CYP4V2, ZNHIT6, PRPH, NDUFA2, UBR1, GGCX, IMPACT, AZI2, AKR7A2P1, KRT18, ZNF717, EPHX4,
COX16, TMEM255A, AK2, BBIP1, ACKR2, GGACT, LOC100287852, CRNDE, HESX1, N4BP2L2, STK36, ERICH5, FBXL22, NLRC4, MRPS31, RAB21, LDAF1, RCN2, BPNT1, LOC114224, ABRAXAS1, OSTCP2, ENY2, ATAD2B, PAG1,
METTL21A, MTHFD2L, LITATS1, SPG21, TPD52L2, KLF4, BMP2K, IL23A, GALC, ARMC2, AOX1, PRPS1L1, PIK3C2A, KIRREL2, MRPL57, GKAP1, TRIB2, MIGA1, RNF212, CMKLR2, RSPH4A, OR2A20P, PRPS1, ALKAL1, PEX11G,
CEP83, ZFP62, MYT1, CIMIP2C, SCIN, ANKS6, COA6, EXT1, KDSR, GTF2F2, PCED1B, DSG2, LAP3, SNAPC1, KRT18P55, FKBP14, TSN, ZNF260, TMEM245, COX7A2L, UMAD1, THSD1, CWC15, CADPS2, B3GALT1

Gene list: Dorsal claustrum
